Organism: Xenopus tropicalis
Source: Gene Ontology annotations
Aspect: molecular function
Evidence codes: IEA electronic annotation

Genes annotated directly (3):
- polr1b (polymerase (RNA) I polypeptide B): enables, IEA
- polr2b (polymerase (RNA) II (DNA directed) polypeptide B, 140kDa): enables, IEA
- polr3b (polymerase (RNA) III (DNA directed) polypeptide B): enables, IEA

GO term: ribonucleoside binding
Binding to a ribonucleoside, a compound consisting of a purine or pyrimidine nitrogenous base linked to ribose.
Identifier: GO:0032549
Parent terms: is a nucleoside binding
